ZNF324B (zinc finger protein 324B)
Homo sapiens, ChEA3 tissue library, prostate

Content: genes co-expressed with the factor in samples of this tissue

Co-expressed genes (300):
CLPB, MCM2, P3H4, KREMEN2, RNASEH2A, ZSWIM3, COLGALT1, EIF3B, CDK4, SPC24, POLD2, UBL4A, PGAM5, DDX28, CCNF, TMEM250, HPS6, MPP2, ALDH18A1, SDHAF1, WRAP53, PDCD11, SLC25A11, NLE1, MCAT,
DRG2, KATNB1, SLC25A19, RUVBL1, MRPS16, LSM4, RFC2, NAA10, TRAP1, RPUSD2, LRRC8E, CSTF2, ISOC2, UBE2S, UNG, FARSA, FKBPL, SLC25A15, FASTKD4, TIMELESS, RITA1, EIF4A1, GRK6, RFC5, NCAPD2,
ATG4D, EARS2, DPP3, CTU2, HSD17B10, MTHFD1, TTI2, MRPS12, TACO1, ALG1, DDX49, NOP2, ZNF416, HASPIN, NAIF1, NDUFB10, SLC39A3, SHMT1, SNRNP25, RAB35, ACAD9, EXOSC2, WNT10B, USP5, DNMT3B,
EBP, DOLPP1, SAPCD2, RPUSD1, APEX2, CDC25A, THOP1, PCYT2, PPAN, FBXW9, GLS2, NPM3, H2AX, RCC1L, PIERCE1, ICAM3, MRPL11, MRM2, MRPS34, PNPO, FRAT2, ZNF584, ATP5MF-PTCD1, HAUS7, ZNF8-ERVK3-1,
AHSA1, INTS5, HNRNPL, POFUT1, ADCK2, CYREN, MRPL17, TEDC2, CCNE1, AIF1L, CCDC22, NF2, RNF40, TUFM, CENPB, ZNF511, GEMIN4, DUSP9, HBQ1, TPI1, JMJD4, ZNF887P, ZMYND19, MCM7, GAMT,
APC2, NR2F6, SPATA2L, GLE1, EFTUD2, TIMM44, PPFIA3, POLR2D, TGFBR3L, CDT1, MRPL49, MRM3, ALYREF, TRIM28, JPT1, ELAC2, PSMC3, TSFM, PMPCA, JPT2, TYSND1, TTLL12, AHCY, MRPL28, ANTKMT,
LETM1, PRPS1, DDX54, APEH, NAT10, ABCF3, KCTD5, PFAS, RANGAP1, TIMM29, FOXRED1, DOLK, NDUFV1, PEX5, CCNB1, IPO4, ARMC6, WDR5, ZBTB42, NABP2, METTL1, IRAK1, LAGE3, TLCD1, KIFC1,
CDIP1, MTA2, RPS5, CHAF1A, CCDC134, SMARCD2, REXO4, ZBTB9, MRPL57, YDJC, BABAM1, POLD1, SMPD2, MRPS7, CHCHD2, CHLSN, C1QBP, GPI, PIM2, RUVBL2, AIMP2, MRPL10, PTGES2, GINS1, CLUH,
EIF4G1, HSD17B8, SLX9, HDDC3, SND1, COA4, DNAJA3, DCTPP1, YIF1B, CDC45, TROAP, RBM10, CNN2P4, GCN1, SAC3D1, TEAD4, RAD51, RP11-101E3.5, POP7, MRPL37, CNOT9, TBCCD1, AK8, DNAAF5, MRPL21,
CDCA7L, UNC45A, GATAD2A, BORCS6, TOMM22, GALK1, PSMD3, PES1, EPOP, HGH1, ENTR1, TUBG1, APRT, THEM6, NMRAL1, POLRMTP1, LRRC45, RPS6KB2, PDXP, PYCR3, DUS2, SMG8, ECI1, ACTR5, MTCH2,
TMEM161A, CLPP, MRM1, PSPH, FEN1, SLC25A5, GPKOW, NAXE, PRMT5, ALKBH5, DDT, ESRRA, MCM4, CTD-3138B18.4, MRPL4, PRELID1, NUP62, PLK1, SGTA, ZNF79, PARD6A, F12, CDK5, NT5C3B, TRAF2,
SENP3, PEX16, LARS2, FANCA, NPBWR1, TMEM97, STK32C, GNB1L, TBL3, NT5M, AP2S1, PHB2, AP1S1, NOSIP, ADSL, CDC20P1, EIF3K, FANCB, ZNF232, ELAVL1, GARIN5A, AL133244.1, NIPSNAP1, SURF4, POC1A
